WDR5B
Homo sapiens, Enrichr library BioPlex 2017

Set type: proteins that physically interact with the named protein or belong to its complex
Resource: http://bioplex.hms.harvard.edu/

Genes (16):
- RPIA (ribose 5-phosphate isomerase A)
- CCT6A (chaperonin containing TCP1 subunit 6A)
- NUDT9 (nudix hydrolase 9)
- ZNRF2 (zinc and ring finger 2)
- TCP1 (t-complex 1)
- CLTCL1 (clathrin heavy chain like 1)
- RRP12 (ribosomal RNA processing 12 homolog)
- SELENON (selenoprotein N)
- CCT6B (chaperonin containing TCP1 subunit 6B)
- HSF2 (heat shock transcription factor 2)
- CCT4 (chaperonin containing TCP1 subunit 4)
- SNRNP27 (small nuclear ribonucleoprotein U4/U6.U5 subunit 27)
- CCT2 (chaperonin containing TCP1 subunit 2)
- RNF220 (ring finger protein 220)
- CCT3 (chaperonin containing TCP1 subunit 3)
- CCT7 (chaperonin containing TCP1 subunit 7)
